# embryo Ce

Organism: Brugia malayi
Source: WormBase development annotations

The whole period of embryogenesis, from the formation of an egg till its hatch.

Genes expressed at this stage (1):
- Bma-dpy-31 (Uncharacterized protein;Zinc metalloproteinase toh-2 precursor, putative): WBPaper00035463

Identifier: WBls:0000003
Parent terms: is a C. elegans life stage occurring during embryogenesis; is a nematode embryo
